Set: smoking behavior
Species: Homo sapiens
Database: Harmonizome dataset GAD Gene-Disease Associations
Description: Inhaling and exhaling the smoke of tobacco or something similar to tobacco. (Experimental Factor Ontology, EFO_0004318)
Set type: disease
Association: gene-disease associations curated from genetic association studies
Measurement: genetic association by data aggregation from genome-wide association and other genetic association studies

Genes (38):
- DRD2 (dopamine receptor D2)
- HPRT1 (hypoxanthine phosphoribosyltransferase 1)
- TAS2R38 (taste 2 receptor member 38)
- DRD3 (dopamine receptor D3)
- SLC6A4 (solute carrier family 6 member 4)
- TNXB (tenascin XB)
- TNF (tumor necrosis factor)
- CCK (cholecystokinin)
- CHRNA7 (cholinergic receptor nicotinic alpha 7 subunit)
- TRPC5 (transient receptor potential cation channel subfamily C member 5)
- NOS1 (nitric oxide synthase 1)
- CXCL8 (C-X-C motif chemokine ligand 8)
- CYP2A6 (cytochrome P450 family 2 subfamily A member 6)
- CYP2B6 (cytochrome P450 family 2 subfamily B member 6)
- CCKAR (cholecystokinin A receptor)
- CABLES1 (Cdk5 and Abl enzyme substrate 1)
- SLC6A3 (solute carrier family 6 member 3)
- MAOB (monoamine oxidase B)
- TNXA (tenascin XA (pseudogene))
- CHRNB3 (cholinergic receptor nicotinic beta 3 subunit)
- COMT (catechol-O-methyltransferase)
- CHRNB2 (cholinergic receptor nicotinic beta 2 subunit)
- MAOA (monoamine oxidase A)
- DRD5 (dopamine receptor D5)
- TPH1 (tryptophan hydroxylase 1)
- CAMKK1 (calcium/calmodulin dependent protein kinase kinase 1)
- RAPGEF3 (Rap guanine nucleotide exchange factor 3)
- OPRM1 (opioid receptor mu 1)
- CYP2D6 (cytochrome P450 family 2 subfamily D member 6 (gene/pseudogene))
- ACTN1 (actinin alpha 1)
- ZNF93 (zinc finger protein 93)
- DBH (dopamine beta-hydroxylase)
- HTR2A (5-hydroxytryptamine receptor 2A)
- DRD4 (dopamine receptor D4)
- TH (tyrosine hydroxylase)
- BDNF (brain derived neurotrophic factor)
- BBX (BBX high mobility group box domain containing)
- CHRNA9 (cholinergic receptor nicotinic alpha 9 subunit)
